Posteriorly rotated ears (part 2 of 2)
Homo sapiens, Human Phenotype Ontology gene annotations

A type of abnormal location of the ears in which the position of the ears is characterized by posterior rotation (the superior part of the ears is rotated towards the back of the head, and the inferior part of the ears towards the front).

Identifier: HP:0000358
Synonyms: Ear, posterior angulation, increased; Ears rotated toward back of head; Posteriorly angulated ears; Posteriorly rotated; Posteriorly rotated auricles; Posteriorly-angulated ears
Parent terms: is a Abnormal location of ears

Genes with this phenotype in their diseases, continued:
- MITF: coloboma, osteopetrosis, microphthalmia, macrocephaly, albinism, and deafness (OMIM:617306, 1/2)
- MKKS: Bardet-Biedl syndrome (ORPHA:110, occasional)
- MKS1: Joubert syndrome with ocular anomaly (ORPHA:220493, occasional); Bardet-Biedl syndrome (ORPHA:110, occasional); Meckel syndrome (ORPHA:564, frequent)
- MMP23B: 1p36 deletion syndrome (ORPHA:1606, frequent)
- MN1 (MN1 proto-oncogene, transcriptional regulator): CEBALID syndrome (OMIM:618774, 2/3)
- MPDZ: hydrocephalus, nonsyndromic, autosomal recessive 2 (OMIM:615219)
- MRAS (muscle RAS oncogene homolog): Noonan syndrome 11 (OMIM:618499, 2/2); Noonan syndrome (ORPHA:648, very frequent)
- MRPS14: combined oxidative phosphorylation deficiency 38 (OMIM:618378, 1/1)
- MRPS22: hypotonia with lactic acidemia and hyperammonemia (OMIM:611719)
- MRPS28: combined oxidative phosphorylation deficiency 47 (OMIM:618958, 1/1)
- MSL2: Karayol-Borroto-Haghshenas neurodevelopmental syndrome (OMIM:620985, 5/25)
- MUSK: Fetal akinesia deformation sequence (ORPHA:994, frequent); fetal akinesia deformation sequence 1 (OMIM:208150)
- MVK: Mevalonic aciduria (ORPHA:29, frequent); mevalonic aciduria (OMIM:610377)
- MYCN: Megalencephaly-Polydactyly Syndrome (OMIM:620748, 1/2); Feingold syndrome type 1 (OMIM:164280)
- MYH3: contractures, pterygia, and spondylocarpotarsal fusion syndrome 1A (OMIM:178110, 5/9)
- MYMX: Carey-Fineman-Ziter syndrome 2 (OMIM:619941, 1/2)
- MYOD1: Fetal akinesia deformation sequence (ORPHA:994, frequent)
- NAA10: Microphthalmia, Lenz type (ORPHA:568, frequent)
- NAA20: intellectual developmental disorder, autosomal recessive 73 (OMIM:619717, 1/5)
- NCF1: Williams syndrome (ORPHA:904, very frequent)
- NELFA: Wolf-Hirschhorn syndrome (ORPHA:280, very frequent)
- NF1: Watson syndrome (OMIM:193520, 3/3); neurofibromatosis-Noonan syndrome (OMIM:601321, 22/22); Neurofibromatosis-Noonan syndrome (ORPHA:638, very frequent)
- NFIX: 19p13.3 microduplication syndrome (ORPHA:447980, occasional)
- NIPBL: Cornelia de Lange syndrome (ORPHA:199, frequent)
- NOTCH3: lateral meningocele syndrome (OMIM:130720); Lateral meningocele syndrome (ORPHA:2789, very frequent)
- NPHP1: Joubert syndrome with renal defect (ORPHA:220497, frequent); Bardet-Biedl syndrome (ORPHA:110, occasional)
- NR4A2: Developmental delay-language impairment-dopa responsive dystonia-parkinsonism syndrome due to 2q24 microdeletion (ORPHA:1617, very frequent)
- NRAS: Noonan syndrome (ORPHA:648, very frequent); Noonan syndrome 6 (OMIM:613224, 14/14)
- NRCAM: neurodevelopmental disorder with neuromuscular and skeletal abnormalities (OMIM:619833, 1/8)
- NSD1: Sotos syndrome (OMIM:117550, 1/1); Weaver syndrome (ORPHA:3447, very frequent)
- NSD2 (nuclear receptor binding SET domain protein 2): Wolf-Hirschhorn syndrome (ORPHA:280, very frequent)
- NSDHL: CK syndrome (ORPHA:251383, very frequent); CK syndrome (OMIM:300831)
- NSRP1: neurodevelopmental disorder with spasticity, seizures, and brain abnormalities (OMIM:620001, 1/6)
- NUP88: Fetal akinesia deformation sequence (ORPHA:994, frequent); fetal akinesia deformation sequence 4 (OMIM:618393, 3/3)
- NXN: robinow syndrome, autosomal recessive 2 (OMIM:618529, 1/3); Autosomal recessive Robinow syndrome (ORPHA:1507, frequent)
- OCRL: Oculocerebrorenal syndrome of Lowe (ORPHA:534, frequent)
- OFD1: Orofaciodigital syndrome type 6 (ORPHA:2754, frequent)
- ORC1 (origin recognition complex subunit 1): Ear-patella-short stature syndrome (ORPHA:2554, frequent)
- ORC4: Ear-patella-short stature syndrome (ORPHA:2554, frequent)
- ORC6: Meier-Gorlin syndrome 3 (OMIM:613803); Ear-patella-short stature syndrome (ORPHA:2554, frequent)
- OTUD5: multiple congenital anomalies-neurodevelopmental syndrome, X-linked (OMIM:301056, 3/7)
- OTX2: Agnathia-holoprosencephaly-situs inversus syndrome (ORPHA:990, very frequent)
- PAN2: developmental delay with variable cardiac and renal congenital anomalies and dysmorphic facies (OMIM:621384, 1/1)
- PAX3: Waardenburg syndrome type 3 (OMIM:148820, 1/1)
- PAX7: myopathy, congenital, progressive, with scoliosis (OMIM:618578, 1/5)
- PDE4D (phosphodiesterase 4D): PDE4D haploinsufficiency syndrome (ORPHA:439822, occasional)
- PDE6D: Orofaciodigital syndrome type 6 (ORPHA:2754, frequent)
- PDPN: 1p36 deletion syndrome (ORPHA:1606, frequent)
- PEX1: peroxisome biogenesis disorder 1A (Zellweger) (OMIM:214100); Neonatal adrenoleukodystrophy (ORPHA:44, very frequent)
- PEX10: Neonatal adrenoleukodystrophy (ORPHA:44, very frequent)
- PEX11B: Neonatal adrenoleukodystrophy (ORPHA:44, very frequent)
- PEX12 (peroxisomal biogenesis factor 12): Neonatal adrenoleukodystrophy (ORPHA:44, very frequent)
- PEX13: Neonatal adrenoleukodystrophy (ORPHA:44, very frequent)
- PEX14: Neonatal adrenoleukodystrophy (ORPHA:44, very frequent)
- PEX16: Neonatal adrenoleukodystrophy (ORPHA:44, very frequent)
- PEX19: Neonatal adrenoleukodystrophy (ORPHA:44, very frequent)
- PEX2: Neonatal adrenoleukodystrophy (ORPHA:44, very frequent)
- PEX26: peroxisome biogenesis disorder 7A (Zellweger) (OMIM:614872, 1/1); Neonatal adrenoleukodystrophy (ORPHA:44, very frequent)
- PEX3: peroxisome biogenesis disorder 10B (OMIM:617370, 1/1); Neonatal adrenoleukodystrophy (ORPHA:44, very frequent)
- PEX5: Neonatal adrenoleukodystrophy (ORPHA:44, very frequent)
- PEX6 (peroxisomal biogenesis factor 6): Neonatal adrenoleukodystrophy (ORPHA:44, very frequent)
- PHOX2B: central hypoventilation syndrome, congenital, 1, with or without Hirschsprung disease (OMIM:209880)
- PIEZO2: Marden-Walker syndrome (ORPHA:2461, very frequent)
- PIGB: developmental and epileptic encephalopathy, 80 (OMIM:618580, 2/9)
- PIGG: Wolf-Hirschhorn syndrome (ORPHA:280, very frequent)
- PIGN: multiple congenital anomalies-hypotonia-seizures syndrome 1 (OMIM:614080); Fryns syndrome (ORPHA:2059, very frequent)
- PIGS (phosphatidylinositol glycan anchor biosynthesis class S): glycosylphosphatidylinositol biosynthesis defect 18 (OMIM:618143, 1/6)
- PIGU: glycosylphosphatidylinositol biosynthesis defect 21 (OMIM:618590, 2/5)
- PIGV: hyperphosphatasia with impaired intellectual development syndrome 1 (OMIM:239300, frequent)
- PLAA: PLAA-associated neurodevelopmental disorder (ORPHA:521426, frequent); neurodevelopmental disorder with progressive microcephaly, spasticity, and brain anomalies (OMIM:617527, 2/7)
- PLCB4: Auriculocondylar syndrome (ORPHA:137888, frequent); auriculocondylar syndrome 2 (OMIM:614669, 2/20)
- PNPLA6: Laurence-Moon syndrome (ORPHA:2377, occasional)
- POC1A: short stature-onychodysplasia-facial dysmorphism-hypotrichosis syndrome (OMIM:614813, 5/5)
- POGZ: intellectual disability-microcephaly-strabismus-behavioral abnormalities syndrome (OMIM:616364, 7/16); White-Sutton syndrome (ORPHA:468678, very rare)
- POLE: intrauterine growth retardation, metaphyseal dysplasia, adrenal hypoplasia congenita, genital anomalies, and immunodeficiency (OMIM:618336, 1/15)
- POLR1B: Treacher-Collins syndrome (ORPHA:861, frequent)
- POLR1C: Treacher-Collins syndrome (ORPHA:861, frequent)
- POLR1D: Treacher-Collins syndrome (ORPHA:861, frequent)
- POLR3A: Wiedemann-Rautenstrauch syndrome (OMIM:264090, 2/3); Wiedemann-Rautenstrauch syndrome (ORPHA:3455, very frequent)
- POMGNT1: Walker-Warburg syndrome (ORPHA:899, occasional)
- POMGNT2: Walker-Warburg syndrome (ORPHA:899, occasional)
- POMK: Walker-Warburg syndrome (ORPHA:899, occasional)
- POMT1: Walker-Warburg syndrome (ORPHA:899, occasional)
- POMT2: Walker-Warburg syndrome (ORPHA:899, occasional)
- PPM1B: 2p21 microdeletion syndrome (ORPHA:163693, very frequent)
- PPM1D: intellectual developmental disorder with gastrointestinal difficulties and high pain threshold (OMIM:617450, 8/10)
- PPP1CB: Noonan syndrome-like disorder with loose anagen hair (ORPHA:2701, very frequent); Noonan syndrome-like disorder with loose anagen hair 2 (OMIM:617506, 8/14)
- PPP2R3C: gonadal dysgenesis, dysmorphic facies, retinal dystrophy, and myopathy (OMIM:618419, 4/4); XY type gonadal dysgenesis-associated anomalies syndrome (ORPHA:1770, frequent)
- PRDM16: 1p36 deletion syndrome (ORPHA:1606, frequent)
- PREPL: 2p21 microdeletion syndrome (ORPHA:163693, very frequent)
- PRKAR1B: Marbach-Schaaf neurodevelopmental syndrome (OMIM:619680, 1/6)
- PRKCZ: 1p36 deletion syndrome (ORPHA:1606, frequent)
- PRRX1: Agnathia-holoprosencephaly-situs inversus syndrome (ORPHA:990, very frequent)
- PSMD12: Stankiewicz-Isidor syndrome (OMIM:617516, 4/5)
- PTPN11: Noonan syndrome with multiple lentigines (ORPHA:500, frequent); Noonan syndrome (ORPHA:648, very frequent); LEOPARD syndrome 1 (OMIM:151100, 9/9)
- PUF60: 8q24.3 microdeletion syndrome (ORPHA:508488, frequent)
- PYCR1: PYCR1-related de Barsy syndrome (OMIM:614438, 1/1)
- QARS1: diffuse cerebral and cerebellar atrophy - intractable seizures - progressive microcephaly syndrome (OMIM:615760, 1/3)
- RAB18: Micro syndrome (ORPHA:2510, frequent)
- RAB3GAP1: Cataract-intellectual disability-hypogonadism syndrome (ORPHA:1387, frequent); Micro syndrome (ORPHA:2510, frequent)
- RAB3GAP2: Martsolf syndrome 1 (OMIM:212720); Cataract-intellectual disability-hypogonadism syndrome (ORPHA:1387, frequent); Micro syndrome (ORPHA:2510, frequent)
- RAD21: Trichorhinophalangeal syndrome type 2 (ORPHA:502, very frequent); Cornelia de Lange syndrome (ORPHA:199, frequent)
- RAF1: Noonan syndrome with multiple lentigines (ORPHA:500, frequent); Noonan syndrome (ORPHA:648, very frequent)
- RAI1: 17p11.2 microduplication syndrome (ORPHA:1713, occasional)
- RALA (RAS like proto-oncogene A): Hiatt-Neu-Cooper neurodevelopmental syndrome (OMIM:619311)
- RAP1B: thrombocytopenia 11 with multiple congenital anomalies and dysmorphic facies (OMIM:620654, 2/5)
- RAPSN: Fetal akinesia deformation sequence (ORPHA:994, frequent)
- RASA2: Noonan syndrome (ORPHA:648, very frequent)
- RBM10: TARP syndrome (OMIM:311900); TARP syndrome (ORPHA:2886, occasional)
- RBM8A (RNA binding motif protein 8A): Thrombocytopenia-absent radius syndrome (ORPHA:3320, frequent)
- RBSN: congenital myelofibrosis with anemia, neutropenia, developmental delay, and ocular abnormalities (OMIM:620939, 1/3)
- RECQL4: Baller-Gerold syndrome (OMIM:218600)
- RERE: 1p36 deletion syndrome (ORPHA:1606, frequent); RERE-related neurodevelopmental syndrome (ORPHA:494344, occasional); neurodevelopmental disorder with or without anomalies of the brain, eye, or heart (OMIM:616975, 1/10)
- RFC2: Williams syndrome (ORPHA:904, very frequent)
- RFX7: intellectual developmental disorder, autosomal dominant 71, with behavioral abnormalities (OMIM:620330, 1/14)
- RIPPLY2: Autosomal recessive spondylocostal dysostosis (ORPHA:2311, occasional)
- RIT1: Noonan syndrome (ORPHA:648, very frequent)
- RMRP: Cartilage-hair hypoplasia (ORPHA:175, frequent)
- RNU4-2: neurodevelopmental disorder with hypotonia, brain anomalies, distinctive facies, and absent language (OMIM:620851, 1/49)
- RNU4ATAC (RNA, U4atac small nuclear): Microcephalic osteodysplastic primordial dwarfism types I and III (ORPHA:2636, very frequent)
- ROR2: Autosomal recessive Robinow syndrome (ORPHA:1507, frequent); autosomal recessive Robinow syndrome (OMIM:268310)
- RPGRIP1: Meckel syndrome (ORPHA:564, frequent)
- RPGRIP1L: Joubert syndrome with renal defect (ORPHA:220497, frequent); Meckel syndrome (ORPHA:564, frequent)
- RPS26: Diamond-Blackfan anemia 10 (OMIM:613309, occasional)
- RPS28: Diamond-Blackfan anemia 15 with mandibulofacial dysostosis (OMIM:606164, 1/2)
- RRAS: Noonan syndrome (ORPHA:648, very frequent)
- RRAS2: Noonan syndrome (ORPHA:648, very frequent)
- RTL1 (retrotransposon Gag like 1): Temple syndrome due to paternal 14q32.2 microdeletion (ORPHA:254525, occasional); Kagami-Ogata syndrome due to paternal uniparental disomy of chromosome 14 (ORPHA:96334, occasional)
- RTTN: Microcephalic cortical malformations-short stature due to RTTN deficiency (ORPHA:468631, occasional)
- RUSC2: intellectual developmental disorder, autosomal recessive 61 (OMIM:617773, 1/3)
- RXYLT1: Walker-Warburg syndrome (ORPHA:899, occasional)
- SATB1: KOHLSCHUTTER-TONZ SYNDROME-LIKE (OMIM:619229, 2/25)
- SATB2: chromosome 2q32-q33 deletion syndrome (OMIM:612313, 1/1)
- SCAPER: Bardet-Biedl syndrome (ORPHA:110, occasional)
- SCARF2 (scavenger receptor class F member 2): van den Ende-Gupta syndrome (OMIM:600920, 4/6)
- SCLT1: Bardet-Biedl syndrome (ORPHA:110, occasional)
- SDCCAG8 (SHH signaling and ciliogenesis regulator SDCCAG8): Bardet-Biedl syndrome (ORPHA:110, occasional)
- SEMA3E: CHARGE syndrome (ORPHA:138, frequent)
- SEMA5A: Monosomy 5p syndrome (ORPHA:281, very frequent)
- SET: intellectual developmental disorder, autosomal dominant 58 (OMIM:618106, 1/5)
- SETD5: Distal deletion 3p syndrome (ORPHA:1620, frequent)
- SF3B4: Nager syndrome (ORPHA:245, occasional); Nager acrofacial dysostosis (OMIM:154400)
- SHOC2: Noonan syndrome-like disorder with loose anagen hair 1 (OMIM:607721, 22/25); Noonan syndrome-like disorder with loose anagen hair (ORPHA:2701, very frequent)
- SIAH1: Buratti-Harel syndrome (OMIM:619314, 5/5)
- SIX2: SIX2-related frontonasal dysplasia (ORPHA:488437, frequent)
- SKI: 1p36 deletion syndrome (ORPHA:1606, frequent); Shprintzen-Goldberg syndrome (ORPHA:2462, very frequent); Shprintzen-Goldberg syndrome (OMIM:182212, 32/37)
- SLC18A3: Fetal akinesia deformation sequence (ORPHA:994, frequent)
- SLC25A24: Progeroid syndrome, Petty type (ORPHA:2963, very frequent); Fontaine progeroid syndrome (OMIM:612289)
- SLC26A2: Diastrophic dysplasia (ORPHA:628, frequent)
- SLC3A1: 2p21 microdeletion syndrome (ORPHA:163693, very frequent)
- SLC4A10: neurodevelopmental disorder with hypotonia and characteristic brain abnormalities (OMIM:620746, 2/5)
- SMAD2: congenital heart defects, multiple types, 8, with or without heterotaxy (OMIM:619657, 1/3)
- SMARCA2 (SWI/SNF related BAF chromatin remodeling complex subunit ATPase 2): intellectual disability-sparse hair-brachydactyly syndrome (OMIM:601358, 2/3); blepharophimosis-impaired intellectual development syndrome (OMIM:619293, 1/14)
- SMARCD2: specific granule deficiency 2 (OMIM:617475, 1/4)
- SMC1A: developmental and epileptic encephalopathy, 85, with or without midline brain defects (OMIM:301044, 3/10); Cornelia de Lange syndrome (ORPHA:199, frequent)
- SMC3: Cornelia de Lange syndrome 3 (OMIM:610759, 3/16); Cornelia de Lange syndrome (ORPHA:199, frequent)
- SMG8: Alzahrani-Kuwahara syndrome (OMIM:619268, 1/9)
- SMG9: heart and brain malformation syndrome (OMIM:616920, 1/3)
- SMOC1: microphthalmia with limb anomalies (OMIM:206920); Microphthalmia with limb anomalies (ORPHA:1106, frequent)
- SMPD4: neurodevelopmental disorder with microcephaly, arthrogryposis, and structural brain anomalies (OMIM:618622, 2/21)
- SNRPB: cerebrocostomandibular syndrome (OMIM:117650)
- SOD1: spastic tetraplegia and axial hypotonia, progressive (OMIM:618598, 1/1)
- SOS1: Noonan syndrome 4 (OMIM:610733, 1/1); Noonan syndrome (ORPHA:648, very frequent)
- SOS2: Noonan syndrome (ORPHA:648, very frequent)
- SOX11 (SRY-box transcription factor 11): intellectual developmental disorder with microcephaly and with or without ocular malformations or hypogonadotropic hypogonadism (OMIM:615866, 2/2)
- SOX4: Coffin-Siris syndrome 10 (OMIM:618506, 2/4)
- SOX5: Lamb-Shaffer syndrome (OMIM:616803)
- SPEN: 1p36 deletion syndrome (ORPHA:1606, frequent)
- SPOP: Nabais Sa-de Vries Syndrome, Type 2 (OMIM:618829, 1/5)
- SPRED1 (sprouty related EVH1 domain containing 1): Legius syndrome (OMIM:611431)
- SPRED2: Noonan syndrome 14 (OMIM:619745, 4/4); Noonan syndrome (ORPHA:648, very frequent)
- SRCAP: Floating-Harbor syndrome (OMIM:136140)
- SRRM2 (serine/arginine repetitive matrix 2): intellectual developmental disorder, autosomal dominant 72 (OMIM:620439, 4/22)
- SRY: 45,X/46,XY mixed gonadal dysgenesis (ORPHA:1772, occasional)
- STX1A: Williams syndrome (ORPHA:904, very frequent)
- SUPT16H: neurodevelopmental disorder with dysmorphic facies and thin corpus callosum (OMIM:619480, 1/5)
- SUZ12: Weaver syndrome (ORPHA:3447, very frequent)
- TAF4: intellectual developmental disorder, autosomal dominant 73 (OMIM:620450, 2/2)
- TAPT1: complex lethal osteochondrodysplasia (OMIM:616897)
- TBC1D20: Micro syndrome (ORPHA:2510, frequent)
- TBCE: hypoparathyroidism-retardation-dysmorphism syndrome (OMIM:241410); Sanjad-Sakati syndrome (ORPHA:2323, very frequent)
- TBL1XR1: Pierpont syndrome (OMIM:602342); Pierpont syndrome (ORPHA:487825, frequent)
- TBL2: Williams syndrome (ORPHA:904, very frequent)
- TBR1: Developmental delay-language impairment-dopa responsive dystonia-parkinsonism syndrome due to 2q24 microdeletion (ORPHA:1617, very frequent)
- TBX15: pelviscapular dysplasia (OMIM:260660, 2/2)
- TBX6: Autosomal recessive spondylocostal dysostosis (ORPHA:2311, occasional)
- TCF20: developmental delay with variable intellectual impairment and behavioral abnormalities (OMIM:618430)
- TCOF1 (treacle ribosome biogenesis factor 1): Treacher-Collins syndrome (ORPHA:861, frequent)
- TCTN1: Meckel syndrome (ORPHA:564, frequent)
- TCTN2: Meckel syndrome (ORPHA:564, frequent)
- TCTN3: Meckel syndrome (ORPHA:564, frequent); Orofaciodigital syndrome type 4 (ORPHA:2753, very frequent); Orofaciodigital syndrome type 6 (ORPHA:2754, frequent)
- TFAP2A: branchiooculofacial syndrome (OMIM:113620); Branchio-oculo-facial syndrome (ORPHA:1297, very frequent)
- TFE3: intellectual developmental disorder, X-linked, syndromic, with pigmentary mosaicism and coarse facies (OMIM:301066, 1/2)
- TGDS: Pierre-Robin sequence-Manzke dysostosis-clinodactyly of the index finger syndrome (ORPHA:1388, frequent)
- TLK2: intellectual developmental disorder, autosomal dominant 57 (OMIM:618050)
- TM2D3 (TM2 domain containing 3): neurocardiorenal malformation syndrome (OMIM:621379, 1/1)
- TMCO1: craniofacial dysmorphism, skeletal anomalies, and impaired intellectual development 1 (OMIM:213980); Cerebrofaciothoracic dysplasia (ORPHA:1394, very frequent)
- TMEM107: Meckel syndrome (ORPHA:564, frequent)
- TMEM138: Joubert syndrome with oculorenal defect (ORPHA:2318, frequent)
- TMEM165: TMEM165-congenital disorder of glycosylation (OMIM:614727)
- TMEM216: Meckel syndrome (ORPHA:564, frequent); Joubert syndrome with oculorenal defect (ORPHA:2318, frequent); Orofaciodigital syndrome type 6 (ORPHA:2754, frequent)
- TMEM231: Meckel syndrome (ORPHA:564, frequent); Joubert syndrome with oculorenal defect (ORPHA:2318, frequent); Orofaciodigital syndrome type 6 (ORPHA:2754, frequent)
- TMEM237: Joubert syndrome with renal defect (ORPHA:220497, frequent); Meckel syndrome (ORPHA:564, frequent); Joubert syndrome 14 (OMIM:614424); 1 more
- TMEM270: Williams syndrome (ORPHA:904, very frequent)
- TMEM67: Meckel syndrome (ORPHA:564, frequent)
- TMEM94: intellectual developmental disorder with cardiac defects and dysmorphic facies (OMIM:618316, 2/10)
- TOGARAM1: Joubert syndrome 37 (OMIM:619185, 1/5)
- TOPORS: Orofaciodigital syndrome type 6 (ORPHA:2754, frequent)
- TRIM32: Bardet-Biedl syndrome (ORPHA:110, occasional)
- TRIP13: Mosaic variegated aneuploidy syndrome (ORPHA:1052, occasional)
- TRPS1: Trichorhinophalangeal syndrome type 2 (ORPHA:502, very frequent)
- TRPV4: Metatropic dysplasia (ORPHA:2635, occasional)
- TRRAP: developmental delay with or without dysmorphic facies and autism (OMIM:618454)
- TTC8: Bardet-Biedl syndrome (ORPHA:110, occasional)
- TUBA1A: Fetal akinesia deformation sequence (ORPHA:994, frequent)
- TUBB (tubulin beta class I): skin creases, congenital symmetric circumferential, 1 (OMIM:156610, 2/3); Multiple benign circumferential skin creases on limbs (ORPHA:2505, occasional)
- TXNDC15: Meckel syndrome (ORPHA:564, frequent)
- UBAP2L: neurodevelopmental disorder with impaired language, behavioral abnormalities, and dysmorphic facies (OMIM:620494, 2/2)
- UBE4B: 1p36 deletion syndrome (ORPHA:1606, frequent)
- UGGT1: Congenital disorder of glycosylation, type IICC (OMIM:621381, 1/1)
- UMPS: Hereditary orotic aciduria (ORPHA:30, frequent)
- UNC80: hypotonia, infantile, with psychomotor retardation and characteristic facies 2 (OMIM:616801)
- USP9X: intellectual developmental disorder, X-linked 99, syndromic, female-restricted (OMIM:300968); X-linked female restricted facial dysmorphism-short stature-choanal atresia-intellectual disability (ORPHA:480880, occasional)
- VPS37D: Williams syndrome (ORPHA:904, very frequent)
- WAC: Facial dysmorphism-developmental delay-behavioral abnormalities syndrome due to WAC point mutation (ORPHA:466950, occasional); Facial dysmorphism-developmental delay-behavioral abnormalities syndrome due to 10p11.21p12.31 microdeletion (ORPHA:284169, occasional); DeSanto-Shinawi syndrome due to WAC point mutation (OMIM:616708)
- WDPCP: Bardet-Biedl syndrome (ORPHA:110, occasional)
- WNT5A: autosomal dominant Robinow syndrome 1 (OMIM:180700, 3/6); Autosomal dominant Robinow syndrome (ORPHA:3107, occasional)
- XYLT1: Desbuquois syndrome (ORPHA:1425, frequent)
- XYLT2: spondylo-ocular syndrome (OMIM:605822, 1/2)
- YY1: Gabriele-de Vries syndrome (ORPHA:506358, frequent); Gabriele de Vries syndrome (OMIM:617557, 6/10)
- ZC4H2: Wieacker-Wolff syndrome, female-restricted (OMIM:301041, 20/20)
- ZEB2: Mowat-Wilson syndrome due to a ZEB2 point mutation (ORPHA:261552, frequent); Mowat-Wilson syndrome due to monosomy 2q22 (ORPHA:261537, frequent)
- ZFX: intellectual developmental disorder, X-linked, syndromic 37 (OMIM:301118, 3/18)
- ZMYM2: neurodevelopmental-craniofacial syndrome with variable renal and cardiac abnormalities (OMIM:619522, 1/19)
- ZNF148: global developmental delay, absent or hypoplastic corpus callosum, and dysmorphic facies (OMIM:617260, 1/4)
- ZNF423: Joubert syndrome with oculorenal defect (ORPHA:2318, frequent)
- ZNF699: DEGCAGS syndrome (OMIM:619488, 1/13)
- ZSCAN10: otofacial neurodevelopmental syndrome (OMIM:620910, 4/4)

Genes in whose patients this phenotype was looked for and not seen (1):
- PTPN11 : metachondromatosis (OMIM:156250, 0/12)
